# deSUMOylase activity

Organism: Candida tropicalis MYA-3404
Source: Gene Ontology annotations
Aspect: molecular function
Evidence codes: IEA electronic annotation

An thiol-dependent isopeptidase activity that cleaves SUMO from a target protein to which it is conjugated.

Genes annotated directly (3):
- CTRG_00755 (C48 family peptidase): enables, IEA
- ULP1 (Ulp1p): enables, IEA
- ULP3 (SUMO protease): enables, IEA

Identifier: GO:0016929
Synonyms: SUMO-specific isopeptidase activity; SUMO-specific protease activity
Parent terms: is a cysteine-type peptidase activity; is a ubiquitin-like protein peptidase activity
